PMC4746611-cr20164x7.xlsx-Early passage-UP Regulated-Gene
Homo sapiens, Enrichr library Rummagene signatures

Study: PMC4746611
Set type: gene sets mined from supplementary tables of open-access papers
Resource: https://rummagene.com/

Labelled up (110):
- CKAP2L (cytoskeleton associated protein 2L)
- GDF15 (growth differentiation factor 15)
- TGFB2 (transforming growth factor beta 2)
- FIGN (fidgetin, microtubule severing factor)
- CCND2 (cyclin D2)
- CENPM (centromere protein M)
- BIRC3 (baculoviral IAP repeat containing 3)
- NKX3-1 (NK3 homeobox 1)
- SIGLEC15 (sialic acid binding Ig like lectin 15)
- SERPINB7 (serpin family B member 7)
- LARGE1 (LARGE xylosyl- and glucuronyltransferase 1)
- ST6GAL2 (ST6 beta-galactoside alpha-2,6-sialyltransferase 2)
- NETO1 (neuropilin and tolloid like 1)
- G0S2 (G0/G1 switch 2)
- IL1RAPL1 (interleukin 1 receptor accessory protein like 1)
- GNGT2 (G protein subunit gamma transducin 2)
- RELL2 (RELT like 2)
- COL11A1 (collagen type XI alpha 1 chain)
- TIE1 (tyrosine kinase with immunoglobulin like and EGF like domains 1)
- POU2F2 (POU class 2 homeobox 2)
- GNAZ (G protein subunit alpha z)
- DYSF (dysferlin)
- PAX8 (paired box 8)
- FAM89A (family with sequence similarity 89 member A)
- THBS1 (thrombospondin 1)
- PDE1C (phosphodiesterase 1C)
- NCAM1 (neural cell adhesion molecule 1)
- GRPR (gastrin releasing peptide receptor)
- MXRA8 (matrix remodeling associated 8)
- PPP1R13L (protein phosphatase 1 regulatory subunit 13 like)
- RASSF7 (Ras association domain family member 7)
- SPC25 (SPC25 component of NDC80 kinetochore complex)
- PDGFA (platelet derived growth factor subunit A)
- CYRIA (CYFIP related Rac1 interactor A)
- NETO2 (neuropilin and tolloid like 2)
- ABTB1 (ankyrin repeat and BTB domain containing 1)
- WDR62 (WD repeat domain 62)
- ARHGAP22 (Rho GTPase activating protein 22)
- PIF1 (PIF1 5'-to-3' DNA helicase)
- VGLL3 (vestigial like family member 3)
- LPXN (leupaxin)
- LAMB3 (laminin subunit beta 3)
- FMNL1 (formin like 1)
- CHTF18 (chromosome transmission fidelity factor 18)
- GRAMD2B (GRAM domain containing 2B)
- CBS (cystathionine beta-synthase)
- GDNF (glial cell derived neurotrophic factor)
- PITX1 (paired like homeodomain 1)
- MMP9 (matrix metallopeptidase 9)
- F3 (coagulation factor III, tissue factor)
- PMEPA1 (prostate transmembrane protein, androgen induced 1)
- SLITRK5 (SLIT and NTRK like family member 5)
- CRIP2 (cysteine rich protein 2)
- MYBL2 (MYB proto-oncogene like 2)
- PKNOX2 (PBX/knotted 1 homeobox 2)
- STMN3 (stathmin 3)
- S100A6 (S100 calcium binding protein A6)
- SLC37A2 (solute carrier family 37 member 2)
- PPFIA3 (PPFI scaffold protein A3)
- VGF (VGF nerve growth factor inducible)
- NES (nestin)
- ALPK2 (alpha kinase 2)
- LRRC3 (leucine rich repeat containing 3)
- ECSCR (endothelial cell surface expressed chemotaxis and apoptosis regulator)
- CD40 (CD40 molecule)
- SLC38A1 (solute carrier family 38 member 1)
- FGF1 (fibroblast growth factor 1)
- ROBO4 (roundabout guidance receptor 4)
- DSG2 (desmoglein 2)
- ELMO1 (engulfment and cell motility 1)
- KISS1 (KiSS-1 metastasis suppressor)
- DUSP10 (dual specificity phosphatase 10)
- HDAC9 (histone deacetylase 9)
- ADTRP (androgen dependent TFPI regulating protein)
- TFAP2C (transcription factor AP-2 gamma)
- OPCML (opioid binding protein/cell adhesion molecule like)
- HAPLN1 (hyaluronan and proteoglycan link protein 1)
- TRIM58 (tripartite motif containing 58)
- IRAK1 (interleukin 1 receptor associated kinase 1)
- ZIC2 (Zic family zinc finger 2)
- TEDC1 (tubulin epsilon and delta complex 1)
- NTM (neurotrimin)
- CORO7 (coronin 7)
- GADD45G (growth arrest and DNA damage inducible gamma)
- SYT11 (synaptotagmin 11)
- TRIML2 (tripartite motif family like 2)
- SORT1 (sortilin 1)
- EXTL1 (exostosin like glycosyltransferase 1)
- NR4A1 (nuclear receptor subfamily 4 group A member 1)
- PITX2 (paired like homeodomain 2)
- BMF (Bcl2 modifying factor)
- PCDHGB4 (protocadherin gamma subfamily B, 4)
- LFNG (LFNG O-fucosylpeptide 3-beta-N-acetylglucosaminyltransferase)
- APLN (apelin)
- MAP3K9 (mitogen-activated protein kinase kinase kinase 9)
- FAR2 (fatty acyl-CoA reductase 2)
- TRPV2 (transient receptor potential cation channel subfamily V member 2)
- IL1B (interleukin 1 beta)
- ZBTB46 (zinc finger and BTB domain containing 46)
- TMEM47 (transmembrane protein 47)
- CLSTN2 (calsyntenin 2)
- FANCA (FA complementation group A)
- ARHGDIB (Rho GDP dissociation inhibitor beta)
- TINAGL1 (tubulointerstitial nephritis antigen like 1)
- CBR1 (carbonyl reductase 1)
- TEK (TEK receptor tyrosine kinase)
- COL7A1 (collagen type VII alpha 1 chain)
- ABI3 (ABI family member 3)
- MN1 (MN1 proto-oncogene, transcriptional regulator)
- OR2W3 (olfactory receptor family 2 subfamily W member 3)
